Organism: Homo sapiens
Source: Enrichr library Orphanet Augmented 2021
Set type: genes associated with a disease
Resource: http://www.orphadata.org/

Genes (101):
ABRACL, ABT1, ANP32B, APRT, ARL6IP6, ARPC3, ATP23, BCL2L12, BORA, BTF3, C1orf174, CDC26, CHRAC1, CKLF, CLP1, DCPS, DCTPP1, DDX28, DDX39A, DGUOK, DNTTIP1, EIF3D, EIF3H, FBL, GAR1,
GFI1, GNG5, GTF3A, HAUS1, HAUS4, HDAC1, HMGB2, HNRNPF, HTRA2, ICAM3, ISY1, KARS1, KATNA1, KTI12, LBR, LRR1, LSM10, LSM2, LSM6, LYAR, MAD2L1BP, MAGOH, MCUB, MED30, METTL23,
MGME1, MIF4GD, MRPL11, MTFP1, NHEJ1, NIP7, NOP10, NR2C2AP, NUDT1, NXT1, ORAI1, PARL, PFN1, PNP, POLE3, POLR1H, POLR2G, PPIH, PPP1CA, PSME1, PSMG2, PYM1, RBM38, RCC1, RGS10,
RGS19, RNF113A, RPA2, RPF1, RPIA, RPS12, RPS13, RPS3, SHKBP1, SHLD1, SLBP, SNRPB, SNRPF, SS18L2, STK26, SUPT4H1, TACC3, THOC6, TOE1, TOMM6, UBA52, USP39, UXT, VCF1, WDR53,
ZNF581

Gene set: Ribose-5-P isomerase deficiency ORPHA:440706
